Organism: Homo sapiens
Source: miEAA, GO Annotations indirect mature

microRNAs (52):
- hsa-miR-564
- hsa-miR-5698
- hsa-miR-3913-5p
- hsa-miR-3122
- hsa-let-7e-5p
- hsa-miR-625-5p
- hsa-let-7d-5p
- hsa-let-7i-5p
- hsa-miR-628-5p
- hsa-miR-548c-3p
- hsa-miR-6499-3p
- hsa-miR-4668-5p
- hsa-let-7g-5p
- hsa-miR-4801
- hsa-miR-6732-5p
- hsa-let-7b-5p
- hsa-miR-4458
- hsa-miR-4716-3p
- hsa-miR-4430
- hsa-miR-4639-3p
- hsa-miR-4500
- hsa-miR-5693
- hsa-let-7f-5p
- hsa-miR-891a-3p
- hsa-miR-3135b
- hsa-miR-187-5p
- hsa-miR-450a-1-3p
- hsa-miR-6794-3p
- hsa-miR-4731-3p
- hsa-miR-6513-5p
- hsa-miR-6794-5p
- hsa-miR-466
- hsa-miR-205-5p
- hsa-let-7c-5p
- hsa-miR-32-3p
- hsa-miR-143-5p
- hsa-miR-3652
- hsa-miR-222-3p
- hsa-miR-4330
- hsa-miR-548v
- hsa-miR-98-5p
- hsa-miR-221-3p
- hsa-miR-4278
- hsa-miR-3148
- hsa-let-7a-5p
- hsa-miR-504-3p
- hsa-miR-4643
- hsa-miR-1304-3p
- hsa-miR-6805-5p
- hsa-miR-122-5p
- hsa-miR-10b-3p
- hsa-miR-4789-3p

microRNA set: negative regulation of mast cell proliferation (GO:0070667)
